Organism: Homo sapiens
Source: Enrichr library Rare Diseases GeneRIF ARCHS4 Predictions
Set type: genes associated with a disease
Resource: https://www.ncbi.nlm.nih.gov/gene/about-generif

Genes (200):
FNDC3B ABCC1 FLNA CEMIP2 TRAM2 AHR NIBAN2 ACSL4 EMC1 ITGAV SH3PXD2A MYOF CDC50A TGFBR2 JCAD TIMP2 EIF4G1 CRIM1 YAP1 NID1 CAVIN1 GCN1 IPO7 NAV2 PTPN14
ANO6 FKBP9 SMURF1 COL5A1 ICE1 FN1 MACF1 FRMD6 LMNA CRYBG3 SLC39A7 SNX33 CDC42BPB GANAB PTPRK LMAN1 SERPINH1 SLK ZDHHC5 ATP2B4 LAMB1 RIC1 RRBP1 NT5E ROCK2
RAD23B TLN1 ITGB1 NFAT5 PXDN NOP9 EXT1 HEG1 SEC24D SH3PXD2B AC090094.1 CTNNB1 RALGAPB FLNB CPD LMO7 STRN GPR107 CANX TGOLN2 WWC2 ARHGEF12 CREB3L2 EXT2 MPRIP
LOXL2 CHPF2 UBR4 DST TRIO NOMO1 SLC12A4 TEAD1 CCND1 ATP13A3 SLC4A2 PIP5K1A KIF13A BMP1 PRPF8 GNS AMOTL1 HECTD1 ACTR2 SPTBN1 ACTN4 TM9SF3 NPLOC4 TWF1 ASPH
CALU BLTP2 ADAM9 LAMB2 SCARF2 PTPN11 CNOT1 TRIP12 FSTL1 MED13L DOCK1 ANXA5 SP1 AFAP1 ARCN1 MYH9 FKBP10 ARHGAP35 FBN1 NDST1 AHNAK MYO1E ANKRD52 NUP98 IL6ST
MED13 ABL1 EVC CLIC4 PTK7 KDM5C CTNNA1 CD109 ARHGEF11 ASCC3 SH3BP4 EPG5 BIRC6 VCL SYDE1 ZFP91 IQGAP1 PANK3 SHC1 CAPN2 CKAP4 LRRC59 EIF4B GALNT10 SURF4
DDR2 PVR UGGT1 TASOR2 DYNC1H1 TNPO1 GNG12 FAT1 PRKDC HDLBP FERMT2 HIF1A PALM2AKAP2 PARVA ITPRIPL2 KIRREL1 ESYT2 MYO1B ARFGEF2 UBE3C OSMR HUWE1 AHCTF1 TNS3 LAMC1
GTF3C1 SEC61A1 UBP1 CTNND1 ACTN1 TPM4 TRRAP USP24 IGF2R MMP14 RAI14 RNF169 NOTCH2 SUPT6H PLOD2 PICALM GALNT2 WDFY3 AFF4 NEK7 BPNT2 ATRN MYO1C CLTC SLC38A2

Gene list: Acral lentiginous melanoma
